Set: GOMF_PROTEIN_PHOSPHATASE_ACTIVATOR_ACTIVITY
Species: Mus musculus
Database: MSigDB 2026.2.Mm, GO molecular function
Description: protein phosphatase activator activity
Exact source: GO:0072542

Members (25):
- Ambra1 (autophagy/beclin 1 regulator 1)
- B3gat3 (beta-1,3-glucuronyltransferase 3)
- Calm1 (calmodulin 1)
- Calm2 (calmodulin 2)
- Calm3 (calmodulin 3)
- Cd33 (CD33 molecule)
- Gna12 (guanine nucleotide binding protein, alpha 12)
- Hsp90ab1 (heat shock protein 90 alpha (cytosolic), class B member 1)
- Igfbp3 (insulin-like growth factor binding protein 3)
- Phactr4 (phosphatase and actin regulator 4)
- Ppp1r15a (protein phosphatase 1, regulatory subunit 15A)
- Ppp2r5a (protein phosphatase 2, regulatory subunit B', alpha)
- Ppp2r5b (protein phosphatase 2, regulatory subunit B', beta)
- Ppp2r5c (protein phosphatase 2, regulatory subunit B', gamma)
- Ppp2r5d (protein phosphatase 2, regulatory subunit B', delta)
- Ppp2r5e (protein phosphatase 2, regulatory subunit B', epsilon)
- Ppp4r3a (protein phosphatase 4 regulatory subunit 3A)
- Ppp4r3b (protein phosphatase 4 regulatory subunit 3B)
- Ppp4r3c1 (protein phosphatase 4 regulatory subunit 3C1)
- Ppp4r3c2 (protein phosphatase 4 regulatory subunit 3C2)
- Ptpa (protein phosphatase 2 protein activator)
- Siglech (sialic acid binding Ig-like lectin H)
- Slc39a10 (solute carrier family 39 (zinc transporter), member 10)
- Tiprl (TIP41, TOR signalling pathway regulator-like (S. cerevisiae))
- Vrk3 (vaccinia related kinase 3)
